Transcription factor: CPXCR1 (CPX chromosome region candidate 1)
Species: Homo sapiens
Database: ChEA3 tissue library, upper GI
Content: genes co-expressed with the factor in samples of this tissue

Co-expressed genes (300):
MTND4LP2, OR1I1, OR4M2, SNURFL, RP11-471M2.4, RPL31P53, RP11-498E11.2, IGLV11-55, RP11-93B21.1, RP11-228O6.2, MTND4LP3, MBD3L2, MTND3P3, RNF19BPX, AC000077.2, CH17-132F21.4, OR5D14, CTD-2526L21.2, UBE2V1P4, RP11-81H14.4, RP11-15D14.1, RP11-174C7.3, RP11-756P10.7, RP11-160N1.8, IFNWP9,
CYP11B2, CTD-3093M3.1, RP11-485B17.3, ALDH7A1P4, RP11-1252D15.1, GRAMD4P5, RP4-591B8.3, OR4K12P, MSRB1P1, PRAMEF12, VN1R104P, KRTAP12-2, OR8U3, RP11-753E22.3, RP11-80F22.8, OR8X1P, CLUHP5, FXYD6P2, OR4A4P, RP11-44F14.4, AC127391.3, MTND5P41, OR5AS1, REXO1L11P, RP3-389A20.2,
CH17-60O17.1, RP11-312J18.7, AC068135.1, PRR23A, RP3-354J5.3, RP11-19N8.6, RP11-822E23.5, RP11-129H15.1, AC018880.2, NDUFA5P8, RP11-1217F2.21, RP11-499O7.4, NDUFA5P1, CTD-2526A2.5, KRTAP4-2, CRYGB, NKAIN1P1, SIGLEC20P, MTCO2P4, RP5-1125M8.3, OR9A1P, RP11-841C19.4, RP11-432M8.13, IGLC4, OR51P1P,
OR4A17P, RP11-810K23.6, OPN1MW3, RP11-302K17.4, GS1-388B5.5, OR4B1, RP11-568A7.1, LL22NC03-123E1.5, UGT1A12P, XXBAC-BPGBPG34I8.1, AC079395.1, GU182352.4, IGKV2D-14, MTCYBP15, MTND1P17, PRAMEF35P, RP1-273P12.1, CDY1, OR2G2, KRTAP29-1, AL591704.7, TAAR9, RP11-136B18.1, RPS14P7, AC090955.5,
AC009784.4, AC010492.4, AC103563.5, ARAFP3, CH17-223I5.1, CT47A6, DUSP21, H2BC2P, IGHVII-15-1, IGHVII-43-1D, IGHVIII-13-1, KIR3DP1, KRTAP22-2, MTND4LP11, OR10AF1P, OR4A13P, OR4C15, SNRPGP16, TRBV21OR9-2, TSPY12P, SEMG2, MTND3P16, CLUHP2, RP11-107P7.1, RPSAP35,
MTND1P30, OR52J1P, OR10N1P, OR2T5, OR8L1P, RP11-89A16.1, RP11-790I12.6, XXBAC-B33L19.10, RP11-408A13.2, EBLN1, OR10H4, OR4M1, IGLV3-31, RP11-490D19.11, RP11-59E19.3, RP11-690C23.3, LGALS13, RP11-12N13.2, PRAMEF8, AC078899.4, ABC12-47043100G14.2, RPL5P21, TRBV12-2, PIGQP1, CEND1P1,
ACTRT2, CTB-127M13.1, FCF1P10, OR4N5, OR5D15P, IGLV3-32, RP11-27G13.4, RP11-240G22.1, IGHVIII-25-1, RP11-1360M22.2, RP11-248E9.4, FAM24A, CEACAMP2, AC073464.6, PRAMEF27, SLC25A5P9, MEMO1P5, RP11-10G15.4, RP11-393N4.1, MPTX1, OR5B1P, RP11-508N22.11, GHC-602D8.2, AP000567.27, CDRT15P2,
MTCO3P16, OR11G1P, OR51AB1P, OR10D5P, OR2L5, RP11-8J9.5, RP1-197O17.3, IGLVIV-65, RP11-111A24.1, RP11-191A15.2, RP11-271K11.6, TRBJ1-1, BMP15, IFNA16, OR8F1P, MRPS5P4, CLUHP11, H2ACP1, OR4A42P, RP11-359P14.3, RP4-608O15.4, LA16C-2F2.5, OR4A21P, RP11-282M24.1, RP11-843B15.1,
OR4D9, AE000660.4, RP11-114N19.5, BANF1P5, OR13C4, OR2T34, AC073387.2, RP11-459D20.1, RP11-703P11.1, MTATP6P18, AC018892.8, AL050303.12, IGHVIII-47-1, LYZL2, AC006133.7, AC016696.1, ARAFP2, BNIP3P7, BTG4P1, CDY18P, CHMP1AP1, CST2P1, CTD-2267G17.2, CTD-3073N11.5, DKKL1P1,
ELL2P4, GARIN3P1, FEM1AP3, GS1-466O4.2, GS1-466O4.3, HNRNPDLP1, IGKV2OR2-7, IGKV2OR2-7D, IGLCOR22-1, IGLV3-7, KRTAP20-1, KRTAP6-2, MAGEA7P, MED13P1, MLECP1, MRPL50P1, MRPS5P3, MTCYBP20, MTND2P20, OR1M4P, OR2BH1P, OR2T29, OR4K4P, OR4T1P, OR4X7P,
OR5A2, OR5H15, OR5L2, OR5M10, OR5M5P, RBMY3AP, RP11-103C3.2, RP11-108F14.1, RP11-13L2.1, RP11-147B8.2, RP11-244B22.7, RP11-281H11.2, RP11-285A15.1, RP11-309H21.4, RP11-338I24.1, RP11-341A22.1, RP11-366N18.2, RP11-405P11.1, RP11-475F14.1, RP11-500G9.1, RP11-575N15.1, RP11-651H2.1, RP11-73B8.3, RP11-74M13.3, RP11-782K4.1,
RP11-822P1.1, RP3-393B19.1, RPL30P6, S100A7P3, SNRPEP8, SRGNP1, SS18L2P2, ELOCP9, TRAPPC2P10, TRAPPC2P9, TRAV11, TSPY17P, TSPY20P, TSPY23P, VN1R32P, VN1R64P, VN1R65P, WBP1LP5, WI2-88277B6.1, ZNF646P1, RP11-348M3.6, SOCS5P1, COPS8P3, OR4E2, TRAV8-7
